Organism: Schizosaccharomyces pombe
Source: Gene Ontology annotations
Aspect: biological process
Evidence codes: EXP inferred from experiment; IMP mutant phenotype

Genes annotated directly (5):
- sid2 (serine/threonine protein kinase (NDR family) Sid2): involved in, EXP PMID:24790095; IMP PMID:31041892
- etd1 (Spg1-binding protein Etd1): involved in, IMP PMID:15933715
- gef1 (RhoGEF for Cdc42 (Gef1)): involved in, IMP PMID:26941334
- mob1 (Sid2-Mob1 kinase complex regulatory subunit Mob1): involved in, EXP PMID:24790095; IMP PMID:31041892
- ppb1 (calcium-dependent serine/threonine protein phosphatase calcineurin catalytic subunit Ppb1): involved in, IMP PMID:30332655

GO term: positive regulation of mitotic actomyosin contractile ring contraction
Any process that activates or increases the frequency, rate or extent of mitotic actomyosin contractile ring contraction.
Identifier: GO:1903473
Synonyms: positive regulation of contractile ring contraction involved in cell cycle cytokinesis involved in mitotic cell cycle; positive regulation of cytokinesis, actomyosin ring contraction involved in mitotic cell cycle; positive regulation of mitotic actomyosin contractile ring constriction; up regulation of contractile ring contraction involved in cell cycle cytokinesis involved in mitotic cell cycle; up regulation of cytokinesis, actomyosin ring contraction involved in mitotic cell cycle; up regulation of mitotic actomyosin contractile ring contraction
Parent terms: is a positive regulation of cytoskeleton organization; is a positive regulation of mitotic cytokinetic process; is a regulation of mitotic actomyosin contractile ring contraction
Regulates: positively regulates mitotic actomyosin contractile ring contraction
